pontocerebellar hypoplasia type 11
Xenopus tropicalis, Alliance of Genome Resources disease annotations

A pontocerebellar hypoplasia characterized by severely delayed psychomotor development with intellectual disability and poor speech, microcephaly, dysmorphic features, and pontocerebellar hypoplasia on brain imaging that has material basis in homozygous or compound heterozygous mutation in the TBC1D23 gene on chromosome 3q12.1-q12.2.

Identifier: DOID:0112324
Synonyms: PCH11
Parent terms: is a autosomal recessive disease; is a pontocerebellar hypoplasia
Evidence codes: IEA electronic annotation

Associated genes (1):
- tbc1d23 (TBC1 domain family member 23): implicated via orthology, IEA based on TBC1D23 (Hsa)
